hydrocephalus
Homo sapiens, Harmonizome dataset GeneRIF Biological Term Annotations

A cerebral degeneration characterized by an abnormal accumulation of cerebrospinal fluid in the ventricles of the brain, leading to progressive enlargement of the head. (Human Disease Ontology, DOID_10908)

Set type: biological term
Association: gene-biological term associations from literature-supported statements describing functions of genes
Measurement: association by literature curation

Genes (19):
ADCYAP1R1, APP, B4GALT1, CASP3, CC2D2A, CCDC88C, FAS, FASLG, FZD3, HCRT, L1CAM, MAPT, MPDZ, NFIA, NTF3, PTBP1, SFMBT1, TGFB1, TGFB2
